# FMRFamide SE2 neuron

Organism: Drosophila melanogaster
Source: FlyBase phenotype annotations (phenotypic class, or the anatomical structure affected)

Bilaterally paired (Kolhekar et al., 1997) FMRFamide expressing interneuron of the subesophageal neuromere (Schneider et al., 1993). They are located more anteriorly than the FMRFamide SE3 cells (Schneider et al., 1993).

Genes whose perturbation gives this phenotype (1):
- svp (seven up): svp<1> (increased number) PMID:20732418

Identifier: FBbt:00001981
Synonyms: FMRF SE2 neuron
Parent terms: is a subesophageal zone neuron; is a interneuron
